Organism: Homo sapiens
Source: Human Phenotype Ontology gene annotations

Genes with this phenotype in their diseases (10):
- TSPAN12 (tetraspanin 12): Familial exudative vitreoretinopathy (ORPHA:891, frequent)
- BEST1 (bestrophin 1): vitelliform macular dystrophy 2 (OMIM:153700)
- ZNF408 (zinc finger protein 408): Familial exudative vitreoretinopathy (ORPHA:891, frequent)
- CFH (complement factor H): Autosomal dominant drusen (ORPHA:75376, occasional)
- NDP (norrin cystine knot growth factor NDP): Familial exudative vitreoretinopathy (ORPHA:891, frequent)
- FZD4 (frizzled class receptor 4): Familial exudative vitreoretinopathy (ORPHA:891, frequent)
- EFEMP1 (EGF-like fibulin extracellular matrix protein 1): Autosomal dominant drusen (ORPHA:75376, occasional)
- LRP5 (LDL receptor related protein 5): Familial exudative vitreoretinopathy (ORPHA:891, frequent)
- CFI (complement factor I): Autosomal dominant drusen (ORPHA:75376, occasional)
- CTNNB1 (catenin beta 1): Familial exudative vitreoretinopathy (ORPHA:891, frequent)

Phenotype: Subretinal fluid
Fluid accumulating between the neuroretina and retinal pigment epithelium.
Identifier: HP:0031526
Synonyms: Sub-retinal fluid
Parent terms: is a Abnormal retinal morphology
